KLF4 (Homo sapiens): relations recorded in curated interaction databases

KLF4 interacts with APP (BioGRID) [PMID 21832049]; AR (IntAct/BioGRID) [PMID 33640491]; ARID1A (IntAct/BioGRID) [PMID 35140242]; ARID1B (IntAct/BioGRID) [PMID 35140242]; ATAD3A (IntAct/BioGRID) [PMID 35140242]; ATXN3 (BioGRID) [PMID 31563563]; AURKA (IntAct/BioGRID) [PMID 26496610]; BAALC (BioGRID) [PMID 26050649]; BCL7A (IntAct/BioGRID) [PMID 35140242]; BCL9 (IntAct/BioGRID) [PMID 35140242]; CCL1 (IntAct) [PMID 33179750]; CDH1 (BioGRID) [PMID 21177849]; CREBBP (IntAct/BioGRID/HPRD) [PMID 10666450, 17908689, 21482710, 21539536, 35140242]; CTBP1 (IntAct/BioGRID) [PMID 19751731, 25228645]; CTBP2 (BioGRID) [PMID 25228645]; CUL1 (BioGRID) [PMID 26087183]; CUL2 (BioGRID) [PMID 22284679]; CUX1 (IntAct/BioGRID) [PMID 35140242]; CXCL3 (IntAct) [PMID 33179750]; DAP3 (IntAct/BioGRID) [PMID 35140242]; DDX1 (IntAct/BioGRID) [PMID 35140242]; DDX50 (IntAct/BioGRID) [PMID 35140242]; DHX30 (IntAct/BioGRID) [PMID 35140242]; DPF1 (IntAct/BioGRID) [PMID 35140242]; DPF2 (IntAct/BioGRID) [PMID 35140242].
KLF4 interacts with DVL3 (IntAct/BioGRID) [PMID 32296183]; ELK1 (BioGRID/HPRD) [PMID 18768922]; ELOB (BioGRID) [PMID 22284679]; EP300 (IntAct/BioGRID) [PMID 17908689, 20711222, 21252119, 21482710, 33742100, 35140242]; ESR1 (IntAct/BioGRID) [PMID 23403292, 31527615]; FAU (IntAct/BioGRID) [PMID 35140242]; FBXO22 (BioGRID) [PMID 26087183]; FBXO32 (BioGRID) [PMID 28068319]; FBXO7 (BioGRID) [PMID 27503909]; GRHL1 (IntAct) [PMID 35013237]; GYS1 (IntAct/BioGRID) [PMID 32296183]; H4C1 (BioGRID) [PMID 30804502]; H4C11 (BioGRID) [PMID 30804502]; H4C12 (BioGRID) [PMID 30804502]; H4C13 (BioGRID) [PMID 30804502]; H4C14 (BioGRID) [PMID 30804502]; H4C15 (BioGRID) [PMID 30804502]; H4C16 (BioGRID) [PMID 30804502]; H4C2 (BioGRID) [PMID 30804502]; H4C3 (BioGRID) [PMID 30804502]; H4C4 (BioGRID) [PMID 30804502]; H4C5 (BioGRID) [PMID 30804502]; H4C6 (BioGRID) [PMID 30804502]; H4C8 (BioGRID) [PMID 30804502]; H4C9 (BioGRID) [PMID 30804502].
KLF4 interacts with HDAC1 (BioGRID) [PMID 15561714]; HDAC2 (BioGRID) [PMID 15561714, 19486889, 21252119]; HDAC5 (BioGRID/HPRD) [PMID 18768922]; HDAC7 (BioGRID) [PMID 17827213]; HGS (IntAct/BioGRID) [PMID 32296183]; HIVEP1 (IntAct/BioGRID) [PMID 35140242]; HNRNPUL1 (IntAct/BioGRID) [PMID 35140242]; HSF2BP (IntAct/BioGRID) [PMID 32296183]; HUWE1 (BioGRID) [PMID 28084302]; IFNL1 (IntAct) [PMID 33179750]; IGF2BP1 (IntAct/BioGRID) [PMID 35140242]; IGF2BP2 (IntAct/BioGRID) [PMID 35140242]; IGF2BP3 (IntAct/BioGRID) [PMID 35140242]; IL15 (IntAct) [PMID 33179750]; IL23A (IntAct) [PMID 33179750]; IL31 (IntAct) [PMID 33179750]; ILF2 (IntAct/BioGRID) [PMID 35140242]; KAT5 (BioGRID) [PMID 17827213]; KDM2B (IntAct/BioGRID) [PMID 35140242]; KDM6A (IntAct/DIP/BioGRID) [PMID 22801502, 35140242]; KDM6B (IntAct/DIP) [PMID 22801502]; KLF6 (BioGRID/HPRD) [PMID 10802067]; KMT2C (IntAct/BioGRID) [PMID 35140242]; KMT2D (IntAct/BioGRID) [PMID 35140242]; LARP1 (IntAct/BioGRID) [PMID 35140242].
KLF4 interacts with LINC00629 (BioGRID) [PMID 36539799]; MBD3 (IntAct/DIP) [PMID 24048479]; MOV10 (IntAct/BioGRID) [PMID 35140242]; MRPL15 (IntAct/BioGRID) [PMID 35140242]; MRPL39 (IntAct/BioGRID) [PMID 35140242]; MRPL4 (IntAct/BioGRID) [PMID 35140242]; MRPS11 (IntAct/BioGRID) [PMID 35140242]; MRPS14 (IntAct/BioGRID) [PMID 35140242]; MRPS15 (IntAct/BioGRID) [PMID 35140242]; MRPS16 (IntAct/BioGRID) [PMID 35140242]; MRPS17 (IntAct/BioGRID) [PMID 35140242]; MRPS18B (IntAct/BioGRID) [PMID 35140242]; MRPS2 (IntAct/BioGRID) [PMID 35140242]; MRPS22 (IntAct/BioGRID) [PMID 35140242]; MRPS23 (IntAct/BioGRID) [PMID 35140242]; MRPS24 (IntAct/BioGRID) [PMID 35140242]; MRPS25 (IntAct/BioGRID) [PMID 35140242]; MRPS26 (IntAct/BioGRID) [PMID 35140242]; MRPS27 (IntAct/BioGRID) [PMID 35140242]; MRPS28 (IntAct/BioGRID) [PMID 35140242]; MRPS31 (IntAct/BioGRID) [PMID 35140242]; MRPS34 (IntAct/BioGRID) [PMID 35140242]; MRPS35 (IntAct/BioGRID) [PMID 35140242]; MRPS5 (IntAct/BioGRID) [PMID 35140242]; MRPS7 (IntAct/BioGRID) [PMID 35140242].
KLF4 interacts with MRPS9 (IntAct/BioGRID) [PMID 35140242]; MYC (DIP) [PMID 24048479]; MYO15B (BioGRID) [PMID 32296183]; NCOA3 (IntAct/BioGRID) [PMID 35140242]; NFIA (IntAct/BioGRID) [PMID 35140242]; NOP2 (IntAct/BioGRID) [PMID 35140242]; NOP56 (IntAct/BioGRID) [PMID 35140242]; PABPC1 (IntAct/BioGRID) [PMID 35140242]; PABPC4 (IntAct/BioGRID) [PMID 35140242]; PAX9 (IntAct/BioGRID) [PMID 32296183]; PAXIP1 (IntAct/BioGRID) [PMID 35140242]; PDCD11 (IntAct/BioGRID) [PMID 35140242]; PLK1 (BioGRID) [PMID 31281496]; POU5F1 (DIP) [PMID 24048479]; PPARG (BioGRID) [PMID 22282354]; PRKCD (BioGRID) [PMID 22282354]; PRNP (BioGRID) [PMID 36543142]; PTCD3 (IntAct/BioGRID) [PMID 35140242]; RCOR1 (BioGRID) [PMID 25228645]; RELA (BioGRID) [PMID 22282354]; RPL10A (IntAct/BioGRID) [PMID 35140242]; RPL14 (IntAct/BioGRID) [PMID 35140242]; RPL18A (IntAct/BioGRID) [PMID 35140242]; RPL19 (IntAct/BioGRID) [PMID 35140242]; RPL24 (IntAct/BioGRID) [PMID 35140242].
KLF4 interacts with RPL26 (BioGRID) [PMID 35140242]; RPL27A (IntAct/BioGRID) [PMID 35140242]; RPL35 (IntAct/BioGRID) [PMID 35140242]; RPL36A (BioGRID) [PMID 35140242]; RPS10 (IntAct/BioGRID) [PMID 35140242]; RPS11 (IntAct/BioGRID) [PMID 35140242]; RPS13 (IntAct/BioGRID) [PMID 35140242]; RPS15 (IntAct/BioGRID) [PMID 35140242]; RPS19 (IntAct/BioGRID) [PMID 35140242]; RPS24 (IntAct/BioGRID) [PMID 35140242]; RPS25 (IntAct/BioGRID) [PMID 35140242]; RPS29 (IntAct/BioGRID) [PMID 35140242]; RPS3A (IntAct/BioGRID) [PMID 35140242]; RPS5 (IntAct/BioGRID) [PMID 35140242]; RPS8 (IntAct/BioGRID) [PMID 35140242]; RRP12 (IntAct/BioGRID) [PMID 35140242]; RRP1B (IntAct/BioGRID) [PMID 35140242]; RSL1D1 (IntAct/BioGRID) [PMID 35140242]; RTCB (IntAct/BioGRID) [PMID 35140242]; SETD7 (BioGRID) [PMID 25042802]; SKP1 (BioGRID) [PMID 26087183]; SMARCA2 (IntAct/BioGRID) [PMID 35140242]; SMARCA4 (BioGRID) [PMID 20305087]; SMARCD2 (IntAct/BioGRID) [PMID 35140242]; SOX2 (DIP) [PMID 24048479].
KLF4 interacts with SP1 (BioGRID/HPRD) [PMID 9651398, 12034813, 22282354]; SPI1 (IntAct) [PMID 17762869]; SSB (IntAct/BioGRID) [PMID 35140242]; SSBP1 (IntAct/BioGRID) [PMID 35140242]; STAU1 (IntAct/BioGRID) [PMID 35140242]; TLE1 (IntAct/BioGRID) [PMID 35140242]; TLE5 (IntAct/BioGRID) [PMID 32296183]; TNFSF10 (IntAct) [PMID 33179750]; TOP3B (BioGRID) [PMID 35748872]; TP53 (BIND/HPRD) [PMID 10749849, 16244670]; TRAF6 (BioGRID) [PMID 31281496]; UPF1 (IntAct/BioGRID) [PMID 35140242]; USP10 (BioGRID) [PMID 31748695]; USP11 (BioGRID) [PMID 34114341]; USP17L2 (BioGRID) [PMID 35383144]; USP4 (BioGRID) [PMID 31748695]; USP5 (BioGRID) [PMID 34114341]; USP6 (BioGRID) [PMID 31748695]; USP7 (BioGRID) [PMID 31748695]; USP9X (BioGRID) [PMID 34114341]; VHL (BioGRID) [PMID 22284679]; XCL2 (IntAct) [PMID 33179750]; YAP1 (IntAct/DIP) [PMID 25531778]; ZC3HAV1 (IntAct/BioGRID) [PMID 35140242]; ZEB2 (IntAct/BioGRID) [PMID 35140242].
KLF4 interacts with ZFR (IntAct/BioGRID) [PMID 35140242]; ZNF281 (IntAct/BioGRID) [PMID 35140242]; ZNF326 (IntAct/BioGRID) [PMID 35140242]; ZNF516 (IntAct/BioGRID) [PMID 35140242]; ZNF750 (BioGRID) [PMID 25228645].